# multiple endocrine neoplasia type 1

Organism: Rattus norvegicus
Source: Rat Genome Database disease ontology annotations
Evidence codes: IDA direct assay; ISO sequence orthology; ISS sequence or structural similarity

A multiple endocrine neoplasia that has material basis in a mutation in the MEN1 tumor suppressor gene and is characterized by over active endocrine glands frequently involving tumors of the parathyroid glands, the pituitary gland, and the pancreas.

Genes annotated directly (6):
- Plcg1 (phospholipase C, gamma 1): ISO from ClinVar PMID:25741868
- Fgf2 (fibroblast growth factor 2): ISO PMID:8098714
- Men1 (menin 1): ISO from OMIM; ISO from ClinVar PMID:10090472; ISO PMID:11295574; 13 more | disease progression, ISO PMID:19620250
- Stk11 (serine/threonine kinase 11): ISO from ClinVar PMID:25741868
- Ret (ret proto-oncogene): ISO from ClinVar PMID:10522989
- Cdc73 (cell division cycle 73): ISO from ClinVar PMID:25741868

Shown not to apply (1):
- Men1 : no association, IDA PMID:12036912

Identifier: DOID:10017
Synonyms: MEA 1; MEA I; MEN 1; MEN1; MEN1-RELATED CONDITION; MEN I
Parent terms: is a autosomal dominant disease; is a multiple endocrine neoplasia
